Organism: Schizosaccharomyces pombe
Source: PomBase single-locus phenotype annotations
Further genes annotated only to more specific terms: 596

Genes whose perturbation gives this phenotype (35):
- end4 (clathrin adaptor End4): end4-507 (amino_acid_mutation, Not assayed or wild type, cell growth assay) PMID:19366728
- dcn1 (neddylation protein Dcn1): dcn1delta (deletion, cell growth assay) PMID:25452419
- hsp16 (heat shock protein Hsp16): hsp16delta (deletion, cell growth assay) PMID:25452419
- isp6 (vacuolar serine protease Isp6): isp6delta (deletion, cell growth assay) PMID:33138913; isp6delta (deletion, cell growth assay) PMID:17295836
- atg1 (autophagy serine/threonine protein kinase Atg1): atg1delta (deletion, cell growth assay) PMID:17295836
- rpn12 (proteasome regulatory particle lid subunit RPN12): rpn12delta (deletion, cell growth assay) PMID:20133687
- atg13 (autophagy-associated protein kinase regulatory subunit Atg13): atg13delta (deletion, cell growth assay) PMID:17295836
- epr1 (ATPase co-chaperone protein): epr1delta (deletion, cell growth assay) PMID:41917004
- atg5 (autophagy-associated protein Atg5): atg5delta (deletion, cell growth assay) PMID:41917004
- ppc1 (phosphopantothenate-cysteine ligase): ppc1-537 (amino_acid_mutation, Not assayed or wild type, cell growth assay) PMID:23091701
- cgs1 (cAMP-dependent protein kinase regulatory subunit Cgs1): cgs1delta (deletion, cell growth assay) PMID:15166138
- taz1 (telomere length regulator): taz1delta (deletion, cell growth assay) PMID:23188080
- atg11 (autophagy associated protein kinase regulator Atg11): atg11delta (deletion, cell growth assay) PMID:11270572
- wis1 (mitogen-activated protein kinase kinase Wis1): wis1-982 (amino_acid_mutation, Not assayed or wild type, cell growth assay) PMID:19366728; wis1-558 (amino_acid_mutation, Not assayed or wild type, cell growth assay) PMID:19366728
- vps11 (HOPs complex subunit Pep5/Vps11): vps11-319 (partial_amino_acid_deletion, Not assayed or wild type, cell growth assay) PMID:19366728
- ypt5 (GTPase Ypt5): ypt5-909 (amino_acid_mutation, Not assayed or wild type, cell growth assay) PMID:19366728
- klf1 (DNA-binding transcription factor, zf-fungal binuclear cluster type Klf1): klf1delta (deletion, cell growth assay) PMID:24167631
- cgs2 (dual-specifity cAMP/cGMP phosphodiesterase Cgs2): cgs2delta (deletion, cell growth assay) PMID:15166138
- atg8 (autophagy-associated protein Atg8): atg8delta (deletion, cell growth assay) PMID:17295836; atg8delta (deletion, cell growth assay) PMID:20133687
- cwh43 (glycosylceramide biosynthesis protein): cwh43-G300E (amino_acid_mutation, Not assayed or wild type, cell growth assay) PMID:30072439; cwh43-G753R (amino_acid_mutation, Not assayed or wild type, cell growth assay) PMID:30072439; cwh43-W605->stop (partial_amino_acid_deletion, Not assayed or wild type, cell growth assay) PMID:30072439; 5 more
- fnx1 (vacuolar amino acid transmembrane transporter Fnx1): fnx1delta (deletion, cell growth assay) PMID:9710608
- arg1 (acetylornithine aminotransferase): arg1delta (deletion, cell growth assay) PMID:17295836
- leu1 (3-isopropylmalate dehydrogenase): leu1delta (deletion, cell growth assay) PMID:17295836
- rpn11 (proteasome regulatory particle lid subunit RPN11): pad1-932 (unknown, Not assayed or wild type, cell growth assay) PMID:20133687
- cnx1 (calnexin Cnx1): cnx1-mini (partial_amino_acid_deletion, Not assayed or wild type, cell growth assay) PMID:25803873
- ura4 (orotidine 5'-phosphate decarboxylase Ura4): ura4delta (deletion, cell growth assay) PMID:17295836
- vam6 (guanyl-nucleotide exchange factor Vam6): vam6-532 (fusion_or_chimera, Not assayed or wild type, cell growth assay) PMID:19366728
- lys3 (saccharopine dehydrogenase Lys3): lys3delta (deletion, cell growth assay) PMID:17295836
- tma19 (translationally-controlled tumor protein): tma19delta (deletion, cell growth assay) PMID:25452419
- pop1 (cullin 1 adaptor protein Pop1): pop1delta (deletion, cell growth assay) PMID:9472077
- uvi15 (tail anchored plasma membrane protein Uvi15): uvi15delta (deletion, cell growth assay) PMID:7898433
- sty1 (mitogen-activated protein kinase Sty1): sty1-989 (partial_amino_acid_deletion, Not assayed or wild type, cell growth assay) PMID:19366728
- hba1 (Ran GTPase-binding protein Hba1): caf1-21 (partial_amino_acid_deletion, Not assayed or wild type, cell growth assay) PMID:9894913
- wsp1 (actin assembly factor): wsp1-318 (amino_acid_mutation, Not assayed or wild type, cell growth assay) PMID:19366728
- srw1 (substrate-specific mitotic G1 APC coactivator Srw1/Ste9): srw1delta (deletion, microscopy) PMID:9571240

Phenotype: loss of viability upon nitrogen starvation
A cell population phenotype in which a smaller than normal proportion of cells in the population remains viable when cells in a culture in stationary phase are deprived of nitrogen.
Identifier: FYPO:0001178
Synonyms: decreased viability upon nitrogen starvation; loss of cell population viability upon nitrogen starvation; loss of viability upon nitrogen depletion; loss of viability upon nitrogen deprivation; reduced viability upon nitrogen starvation
Parent terms: is a loss of viability upon nutrient depletion
Child terms with annotated genes: loss of viability in G0 (520); loss of viability upon G0 to G1 transition (100)
